CEFOTAXIME
Homo sapiens, Probes & Drugs

Targets (40):
- SLC22A7 (solute carrier family 22 member 7): inhibitor
- MRCA: inhibitor; drug target
- DACC: inhibitor; drug target
- L3MBTL1 (L3MBTL histone methyl-lysine binding protein 1): biochemical pActivity 4.45
- DACA: inhibitor; drug target
- BLACTX-M-14: inhibitor; covalent
- APEX1 (apurinic/apyrimidinic endodeoxyribonuclease 1): biochemical pActivity 5.65
- RECQL (RecQ like helicase): biochemical pActivity 4.82
- ABCC4 (ATP binding cassette subfamily C member 4 (PEL blood group)): cellular pActivity 4.62
- PBPC: inhibitor
- NR1I2 (nuclear receptor subfamily 1 group I member 2): biochemical pActivity 4.8
- AMPC: biochemical pActivity 5.6
- MAPT (microtubule associated protein tau): biochemical pActivity 4.85
- BLA: inhibitor; covalent
- SLC15A1 (solute carrier family 15 member 1): inhibitor
- SLC15A2 (solute carrier family 15 member 2): inhibitor
- DACB: inhibitor; drug target
- SLC22A11 (solute carrier family 22 member 11): cellular pActivity 5.21
- MRCB: inhibitor; drug target
- FFP: biochemical pActivity 4.2
- PENA: inhibitor
- PBP1B: inhibitor; covalent
- SLC22A8 (solute carrier family 22 member 8): inhibitor; cellular pActivity 6.54
- FBXO3 (F-box protein 3): biochemical pActivity 4.85
- LMNA (lamin A/C): biochemical pActivity 4.85
- NPSR1 (neuropeptide S receptor 1): biochemical pActivity 5.3
- PBP2A: inhibitor
- ALB (albumin): binding agent; biochemical pActivity 4.92
- PBPA: inhibitor; covalent
- SLC22A6 (solute carrier family 22 member 6): inhibitor; cellular pActivity 5.5
- OXA-239: inhibitor; covalent
- NFO: biochemical pActivity 4.85
- MRDA: inhibitor; drug target
- FTSI: inhibitor; drug target
- PPARG (peroxisome proliferator activated receptor gamma): biochemical pActivity 4.77
- OXA-48: inhibitor; covalent
- TDP1 (tyrosyl-DNA phosphodiesterase 1): biochemical pActivity 4.7
- PENP: inhibitor; covalent
- KPC-2: inhibitor; covalent
- POLB (DNA polymerase beta): biochemical pActivity 4.6
